Organism: Mus musculus
Source: miEAA, miRPathDB GO Biological process mature

microRNAs (6):
- mmu-miR-450a-5p
- mmu-miR-135a-5p
- mmu-miR-133b-3p
- mmu-miR-1932
- mmu-miR-186-5p
- mmu-miR-135b-5p

microRNA set: positive regulation of cellular biosynthetic process
